Organism: Homo sapiens
Source: Harmonizome dataset TargetScan Predicted Nonconserved microRNA Targets
Set type: microRNA
Association: target gene-microRNA associations predicted using nonconserved miRNA seed sequences
Measurement: association by computational motif search

Genes (367):
SLC4A5, COX5A, MACF1, CMC1, SLC5A1, TAF9B, ITM2B, SH2D1B, SGPL1, P2RY10, STXBP1, PTGR1, TRIP11, CD164, LAMTOR5, FIP1L1, ST8SIA4, NCKAP1, SLC17A6, ZNF230, RFXAP, HECTD2, TSEN15, TMPRSS11B, ARL6IP1,
BRMS1L, ZNF518A, ZFP36, GASK1B, KRT12, PCDH15, ABCC6, EIF1AY, DCAKD, WDR20, ACBD3, RAD51C, C5orf15, HMCN1, TMEM237, CRYM, KRAS, CKAP2L, FBXL4, CEP78, MASP2, HECTD4, DIAPH2, IFIT1B, TMTC4,
IQCK, ASPH, DPP4, OBSL1, SELENOF, CENPK, TMEM260, RWDD4, SEM1, ACP1, POLR3G, NEK2, BRD2, ELOVL5, MFN1, HEATR5A, BHMT2, GSTM2, TMEM229A, MSANTD4, KRTAP9-9, CDC14A, IGF2, SCLY, ITSN1,
MBNL2, TRIP13, SELP, UGT3A1, CYP7A1, ACTL6A, CD1E, PTPN12, SOX17, GABARAPL1, ITPR1, PSME3, INS-IGF2, CRISPLD1, EIF2AK2, ABLIM1, MATN3, DUSP21, HLTF, MGAM, TMEM165, NDUFAF2, WEE1, IL7, RHOQ,
PABPC5, PPP1R9A, XKR6, COX20, MSR1, TSGA10, SUPT3H, BBS7, WWP2, NAT1, RO60, SHPRH, RDX, POT1, BAG2, ACADM, RAMP3, DCTD, LARP1B, PAIP1, CYP2J2, NFE2L3, ELP1, TMED7, BTN2A1,
MAP7, FCGR2A, CDH20, PWWP2A, BDP1, GNS, CDO1, PDK1, PRDM4, C5orf47, C15orf40, DPY19L3, SKIDA1, MAST4, BACH1, KIAA0586, LCTL, C1orf115, CYSRT1, SCP2, SORCS3, VPS29, OTOR, ZDHHC2, SERPINE3,
ZFAND4, RGL1, NMD3, SAFB, ANKDD1A, PDE6H, ANK1, BHLHE41, PDE6C, MISO1, NUF2, LSM5, QKI, NDUFV3, UBE2E3, CSTA, TMEM59, TAP2, ZNF716, DAPP1, UBR1, SEMA4D, YAP1, BCAT1, AGTPBP1,
B3GNT5, AIRIM, C7orf57, ERC2, MTERF2, RNF135, MAN1C1, RADX, SPICE1, TYRP1, SLC44A3, FER, STAM, TNFRSF19, PF4V1, CREBZF, ICA1L, CNOT6, PPP1CB, SFRP2, TCF4, MAP3K4, DZIP1, GAPT, ZNF263,
CEP85L, STAU2, SMARCAD1, SPDYE3, PLPP5, SPDYE1, SPDYE6, GUCA1B, CELF2, SP110, PCDHB13, SRR, DPYD, TKTL2, CTU1, SMC5, CCDC43, ASPN, SNAP23, PKD2, TP63, BMP3, COQ5, PRCP, ZNF420,
CACYBP, PARP15, AMER2, ENSA, MGST3, CHRNA1, FZD6, CRNKL1, RBMXL2, GCH1, ANGEL1, THAP5, WDR33, SNAPC3, PIGY, LPP, SPDYE5, MSMO1, FJX1, DIPK1A, FSHB, GLT8D2, STX12, ELP2, CPSF7,
TJP1, SNX1, NAA50, ZC3H12C, SLC35A3, THEMIS, GORAB, SEC23A, EIF4B, RBMXL3, ZNF417, KCMF1, OPALIN, ANO6, BBS1, MS4A7, PKIA, GUCY1A1, MRPS30, PDCD1LG2, CHM, HMGCS1, SPO11, ETFRF1, CER1,
MOB2, IL13RA1, FGD6, R3HDM2, TRIB1, ZNF879, HSFY2, HSFY1, HORMAD1, AFAP1, CSTF3, ZNF43, PAPSS2, ZYG11A, ZC3HAV1, PATE4, UBE2W, N4BP1, SELENOK, MUC17, P2RY12, VTI1A, MCU, DENND4C, TCFL5,
MBL2, CDH26, DEMA1, PHF20, NFKBIZ, TCERG1, LATS2, IRAK4, FAM220A, TMSB4Y, ADAMTS6, SLC25A12, CHMP1B, CUL2, TRIM67, MAGEB4, RAB8B, ZNF215, PRPF4, MCF2L2, CD84, GLB1, TRRAP, MRPL30, ARL15,
MAPK9, CYRIA, EPB41L5, MORC3, RBMXL1, PSMA8, DDX5, DCP2, FBXO28, PPIL3, CYB5B, RFC5, ZC4H2, RAPGEF6, FECH, SH2D4B, MAP4K5, CBX1, DKK2, CAV2, SYT1, ATF1, OIP5, SNRK, SRGN,
CATSPERT, TEK, TM7SF3, TRNT1, LAMA4, CAP2, PCLO, SIGLEC14, C8B, B3GNT9, LNX2, MAN1A2, MMP16, TAF4B, LMNTD1, DUT, HSPD1

Gene list: hsa-miR-548ag
Link: http://www.targetscan.org/cgi-bin/targetscan/vert_70/targetscan.cgi?mirg=hsa-miR-548ag
